# MSN_218, allen brain

Organism: Homo sapiens
Source: Human Reference Atlas ASCT+B tables
Organ: allen brain
References: Siletti, Kimberly et al. 2022. "Transcriptomic diversity of cell types across the adult human brain." bioRxiv. https://doi.org/10.1101/2022.10.12.511898; https://doi.org/10.1101/2022.10.12.511898

Gene markers (3):
- RP11-142I20.2
- MME (membrane metalloendopeptidase)
- DRD3 (dopamine receptor D3)

Located in: gray matter of forebrain
